Organism: Candida parapsilosis CDC317
Source: Gene Ontology annotations
Aspect: molecular function
Evidence codes: IEA electronic annotation

Genes annotated directly (1):
- CPAR2_406900: enables, IEA

GO term: asparagine synthase (glutamine-hydrolyzing) activity
Catalysis of the reaction: ATP + L-aspartate + L-glutamine = AMP + diphosphate + L-asparagine + L-glutamate.
Identifier: GO:0004066
Parent terms: is a carbon-nitrogen ligase activity, with glutamine as amido-N-donor
